Disease: bile acid conjugation defect 1
Species: Homo sapiens
Database: GenCC gene-disease validity submissions
Identifier: MONDO:0030991

Genes (1):
- BAAT (bile acid-CoA:amino acid N-acyltransferase): limited (autosomal recessive, Ambry Genetics); strong (autosomal recessive, PanelApp Australia) PMID:12704386 PMID:23415802
